Horizontal cell, Retina
Homo sapiens, CellMarker 2.0

Cell Ontology: CL:0000745
Papers: A single-cell transcriptome atlas of the adult human retina. The EMBO journal 2019 (PMID 31436334) | Single-cell transcriptomic atlas of the human retina identifies cell types associated with age-related macular degeneration. Nature communications 2019 (PMID 31653841)
Tissue: Retina
Condition: normal

Marker genes (3):
- ONECUT1 (one cut homeobox 1): experiment (PMID 31436334, 31653841)
- ONECUT2 (one cut homeobox 2): experiment (PMID 31436334, 31653841)
- LHX1 (LIM homeobox 1): experiment (PMID 31653841)
